# colorectal cancer

Organism: Homo sapiens
Source: PTMsigDB
Category: disease-associated sites curated by PhosphoSitePlus

Proteins with sites that go up (45):
- AKT1 (AKT serine/threonine kinase 1): S473 up; PMID 22975685
- APC (APC regulator of Wnt signaling pathway): S2260 up; T1438 up; PMID 35303016
- APEX1 (apurinic/apyrimidinic endodeoxyribonuclease 1): K6-ac up
- ATM (ATM serine/threonine kinase): S1981 up; PMID 32203529
- BCKDK (branched chain keto acid dehydrogenase kinase): Y246 up; PMID 32238881
- BCL2 (BCL2 apoptosis regulator): S87 up; PMID 25826088
- BECN1 (beclin 1): Y333 up; PMID 34131122
- BRD4 (bromodomain containing 4): Y97 up; Y98 up; PMID 34290255
- CAV1 (caveolin 1): Y14 up; PMID 18922892
- CHEK1 (checkpoint kinase 1): K132-ub up; S317 up; S345 up; PMID 32357935
- DAPK1 (death associated protein kinase 1): Y490 up; Y491 up; PMID 17803936
- E2F4 (E2F transcription factor 4): S244 up; S384 up; PMID 23919615
- ECHS1 (enoyl-CoA hydratase, short chain 1): K101-ac up
- EZH2 (enhancer of zeste 2 polycomb repressive complex 2 subunit): T487 up; PMID 34381492
- FER (FER tyrosine kinase): Y714 up; PMID 25867068
- FERMT2 (FERM domain containing kindlin 2): S159 up; PMID 32104508
- G6PD (glucose-6-phosphate dehydrogenase): Y112 up; PMID 33686238
- GLI2 (GLI family zinc finger 2): T1546 up; PMID 34267186
- GRB2 (growth factor receptor bound protein 2): Y160 up; PMID 26103942
- HNRNPA1 (heterogeneous nuclear ribonucleoprotein A1): S6 up; PMID 29344170
- HSF1 (heat shock transcription factor 1): S303 up; S307 up; S363 up; PMID 34239690
- KRT17 (keratin 17): S24 up; S39 up; S13 up; S32 up; PMID 35116305
- MAT2A (methionine adenosyltransferase 2A): K340-sm up; K368-sm up; K394-sm up
- MSH6 (mutS homolog 6): S227 up; S830 up; PMID 34941572
- MYC (MYC proto-oncogene, bHLH transcription factor): S62 up; PMID 35039060
- NGEF (neuronal guanine nucleotide exchange factor): S18 up; S16 up; PMID 34711817
- P0C0S8: T120 up
- P62805: K12-ac up
- P68431: K56-ac up; K18-ac up
- PPARG (peroxisome proliferator activated receptor gamma): Y74 up; PMID 26718225
- PPP2CA (protein phosphatase 2 catalytic subunit alpha): Y307 up; PMID 25003662
- PRKCD (protein kinase C delta): Y313 up; PMID 24260357
- PRMT5 (protein arginine methyltransferase 5): S15 up; PMID 32456215
- PTS (6-pyruvoyltetrahydropterin synthase): T58 up; PMID 31628042
- PXN (paxillin): Y88 up; PMID 20133777
- SIRT1 (sirtuin 1): S27 up; PMID 34826187
- SMARCA4 (SWI/SNF related BAF chromatin remodeling complex subunit ATPase 4): S613 up; PMID 34675941
- STAT1 (signal transducer and activator of transcription 1): S727 up; PMID 33747209
- TCF3 (transcription factor 3): S39 up; PMID 26212009
- TNIK (TRAF2 and NCK interacting kinase): S764 up; PMID 20530691
- TP53 (tumor protein p53): S15 up; PMID 25860929
- TP53RK (TP53 regulating kinase): S250 up; PMID 28412249
- UBE2I (ubiquitin conjugating enzyme E2 I): S71 up; PMID 22407595
- WT1 (WT1 transcription factor): S67 up; PMID 33184107
- XIAP (X-linked inhibitor of apoptosis): S87 up; PMID 23749209

Proteins with sites that go down (10):
- COPB2 (coat protein complex I subunit beta 2): S859 down; T861 down; PMID 34676262
- EGLN1 (egl-9 family hypoxia inducible factor 1): S125 down; PMID 28199842
- MLKL (mixed lineage kinase domain like pseudokinase): S358 down; PMID 30029665
- MTHFD2 (methylenetetrahydrofolate dehydrogenase (NADP+ dependent) 2, methenyltetrahydrofolate cyclohydrolase): K88-ac down
- PRPS1 (phosphoribosyl pyrophosphate synthetase 1): S285 down; PMID 34465890
- PRPS2 (phosphoribosyl pyrophosphate synthetase 2): T285 down; PMID 34465890
- PTK2 (protein tyrosine kinase 2): Y397 down; Y407 down; PMID 12871985
- RIPOR1 (RHO family interacting cell polarization regulator 1): S351 down; PMID 35201499
- RORA (RAR related orphan receptor A): S35 down; PMID 20122401
- TRIM65 (tripartite motif containing 65): S167 down; S367 down; T413 down; PMID 31332286

Proteins with sites that go both ways (2):
- ME1 (malic enzyme 1): K337-ac up; S336 down; PMID 31735643
- FOSL1 (FOS like 1, AP-1 transcription factor subunit): K116-ac down; S252 up; S265 up; PMID 17371847
